microRNA set: calcium ion regulated exocytosis
Species: Homo sapiens
Database: miEAA, miRPathDB GO Biological process mature

microRNAs (1):
hsa-miR-378a-3p
